regulation of tissue remodeling (GO:0034103)
Homo sapiens, miEAA, GO Annotations indirect mature

microRNAs (102):
- hsa-miR-1-3p
- hsa-miR-1183
- hsa-miR-1249-5p
- hsa-miR-129-1-3p
- hsa-miR-129-2-3p
- hsa-miR-130b-5p
- hsa-miR-1343-5p
- hsa-miR-139-3p
- hsa-miR-142-3p
- hsa-miR-148a-5p
- hsa-miR-2053
- hsa-miR-21-5p
- hsa-miR-25-3p
- hsa-miR-26b-5p
- hsa-miR-302a-3p
- hsa-miR-302a-5p
- hsa-miR-302b-3p
- hsa-miR-302c-3p
- hsa-miR-302d-3p
- hsa-miR-302e
- hsa-miR-3119
- hsa-miR-3125
- hsa-miR-3136-5p
- hsa-miR-3152-3p
- hsa-miR-3175
- hsa-miR-335-5p
- hsa-miR-372-3p
- hsa-miR-373-3p
- hsa-miR-3916
- hsa-miR-3928-3p
- hsa-miR-4303
- hsa-miR-4439
- hsa-miR-4443
- hsa-miR-4468
- hsa-miR-4474-5p
- hsa-miR-4513
- hsa-miR-454-5p
- hsa-miR-4637
- hsa-miR-4687-5p
- hsa-miR-4691-5p
- hsa-miR-4704-3p
- hsa-miR-4716-3p
- hsa-miR-4723-5p
- hsa-miR-4732-3p
- hsa-miR-4753-3p
- hsa-miR-4762-3p
- hsa-miR-4768-5p
- hsa-miR-483-5p
- hsa-miR-506-5p
- hsa-miR-508-5p
- hsa-miR-5189-3p
- hsa-miR-519a-3p
- hsa-miR-519b-3p
- hsa-miR-519c-3p
- hsa-miR-520a-3p
- hsa-miR-520b-3p
- hsa-miR-520c-3p
- hsa-miR-520d-3p
- hsa-miR-520e-3p
- hsa-miR-520f-5p
- hsa-miR-548a-3p
- hsa-miR-548ar-3p
- hsa-miR-548az-3p
- hsa-miR-548e-3p
- hsa-miR-548f-3p
- hsa-miR-548g-3p
- hsa-miR-5582-3p
- hsa-miR-569
- hsa-miR-5698
- hsa-miR-6081
- hsa-miR-618
- hsa-miR-633
- hsa-miR-645
- hsa-miR-6515-5p
- hsa-miR-6749-3p
- hsa-miR-6756-3p
- hsa-miR-6759-3p
- hsa-miR-6777-5p
- hsa-miR-6779-3p
- hsa-miR-6792-3p
- hsa-miR-6794-5p
- hsa-miR-6797-5p
- hsa-miR-6809-3p
- hsa-miR-6817-3p
- hsa-miR-6826-3p
- hsa-miR-6833-3p
- hsa-miR-6855-3p
- hsa-miR-6857-3p
- hsa-miR-6859-5p
- hsa-miR-6870-5p
- hsa-miR-6873-3p
- hsa-miR-6883-3p
- hsa-miR-6889-5p
- hsa-miR-6895-3p
- hsa-miR-7110-3p
- hsa-miR-7111-5p
- hsa-miR-7850-5p
- hsa-miR-7976
- hsa-miR-8066
- hsa-miR-892c-5p
- hsa-miR-939-5p
- hsa-miR-943
